Organism: Homo sapiens
Source: Human Phenotype Ontology gene annotations

Genes with this phenotype in their diseases (3):
- MNX1 (motor neuron and pancreas homeobox 1): Currarino syndrome (ORPHA:1552, occasional)
- RPL10 (ribosomal protein L10): X-linked microcephaly-growth retardation-prognathism-cryptorchidism syndrome (ORPHA:435938, frequent)
- VANGL1 (VANGL planar cell polarity protein 1): familial caudal dysgenesis (OMIM:600145)

Phenotype: Sacral lipoma
Presence of a lipoma in the region of the sacrum.
Identifier: HP:0012033
Parent terms: is a Spinal lipoma
